Gene list: LRF
Species: Homo sapiens
Database: Harmonizome dataset MotifMap Predicted Transcription Factor Targets
Set type: transcription factor
Association: target gene-transcription factor associations predicted using known transcription factor binding site motifs
Measurement: association by computational motif search

Genes (895):
MSLN, LMNA, REEP2, TCF7L2, LZTS1, SLC24A3, TLCD4-RWDD3, C11orf24, TMEM100, SLC7A10, TYK2, FAM110A, MIR4688, RBP4, AKAP19, INMT, OLIG1, SACK1H, MPIG6B, SLCO4A1, YWHAB, XYLB, CCR6, CACNA1H, NCAN,
STXBP3, NOC2L, FOXN2, CSDC2, COL18A1-AS2, PI16, SYNJ2, PER3, PLEKHM2, HTR2C, LACC1, TOMM40, MIR711, PPHLN1, KIF21B, HDGFL2, GPRC5C, PRR5, COL5A1, RBBP4, TRPM2, CLCNKB, MED24, DDTL, TMEM91,
RPS6KB2, ATP2C2, ISCU, GABRG3, RASGRF1, SKOR1, GALK2, DMD, ARFRP1, LAT, LOC100271832, RBM10, FGF9, TNFRSF4, SLC71A1, HCFC1, TIGAR, SLC25A10, DPPA5, TPD52L1, STEAP3, ATP4A, TBX6, CKS2, CFAP251,
MESP1, SEMA3F, MESP2, TRPC4AP, RBM47, PPP1R1B, ADSS1, LCN12, PLA2G6, NT5DC4, MON1A, SLC4A2, FBH1, TBC1D24, LINC02907, AGXT, IQSEC1, SH3GL3, PNOC, KCNIP3, MPRIP, DOT1L, TRIP10, DIAPH2, MIR4322,
H1-0, CD9, BAZ2A, MYO7B, AKT2, IL12B, BRD4, SYNGR4, FASN, RAB26, CCDC197, PRR7, GRAMD1A, HNRNPKP3, HGFAC, PPP4R2, PA2G4, RASD2, MRPL12, FLJ16124, SPATA31D5P, SORCS2, TSTD1, SSH3, SSTR3,
TEAD3, MED15, STK25, RNF214, IQGAP2, DUS3L, UTS2R, ZNF524, CCDC154, TINAGL1, INPP5J, DGKZ, RTL1, SEPTIN3, PRG3, SYCE2, MVB12B, TUBB3, PLA2G4B, PTK6, MAD2L2, ELN, LOC643355, LRRC49, KMT2A,
PLCB4, PRKAG3, ANGPT2, PLEKHG3, PITPNM3, CDC25C, CAMK2N1, ELAVL4, MIRLET7BHG, TMEM109, DOCK6, ASCL5, CABP4, PDIA2, ADORA2A, SANBR, MAP3K6, DRAXIN, CBFA2T3, SMTNL1, PRKCI, ANKLE2, NOTCH2, DPH1, PCP2,
MANF, FAM181A, TF, CDH23, PSMC3, EXD3, KNDC1, RNF2, CPNE7, LRRC36, RSKR, CEBPD, UBA1, DOK7, MXD4, INHBB, SCML2, MECP2, PKN1, PRRT3, LINC00235, MYO1D, SSC5D, ATG16L2, SLURP1,
MROH6, LY6G6E, MIR212, MIR4747, VPS13D, KRT42P, CCN5, OTOF, NAT14, SMOX, HNF1A, MMACHC, BAIAP2, CIB2, NHLRC2, RTEL1-TNFRSF6B, LRP1, PITPNA, DNM1L, SFT2D2, SRM, ATP7B, MIR5693, TRAPPC9, BRICD5,
SERPING1, TMUB1, ECE2, GPT, LINC00222, PPM1M, AMZ1, SWI5, SALL3, CBX8, FBLL1, ARHGEF11, INPPL1, ZNF568, GRIPAP1, AP3D1, GRHPR, CSF3, MIR3940, MIR4792, PCDH1, C8orf58, HBG1, VIPR1, COQ8A,
TMEM201, IGF2BP3, VWA5B2, ETNK2, PGBP, SBF1, RELA, SNCB, BRSK2, ENTPD6, MINK1, DNAJC17, RPS6KL1, AKR1B1, ADCK1, ECI1, BCAP31, MIR4492, APOC1, PADI1, WASHC4, RNU12, CLRN1, LOC729970, MIR483,
MAP7D3, POLL, PLEKHH1, AFAP1L2, NPRL2, LIAT1, PIGV, ARRDC1, SERPINA9, MYL3, ITGAV, EFNA3, CEBPA-DT, LPL, C2, S100A1, PHF21B, GPC6, ELFN1, POLRMT, IGFBP4, CLSTN3, ESAM, ZMIZ2, TP53I13,
KIF1B, MIR4793, PFKL, DHRS7C, ADORA2B, FAM163A, LDLR, GNG8, MYO18A, ATP6AP2, SLC6A10P, RAPGEF3, REL, RRBP1, CDKN2D, MARCHF5, MAPK12, HIGD1B, LINC00898, ITGAX, B4GALNT1, INSIG2, PDZK1IP1, BEX1, MIR3664,
H2AZ1, NTRK2, RGS3, EDEM1, SH3BP2, KRT8, LRP3, UPRT, ACADM, JUNB, APBB1, CPLX2, RDH8, ACSS3, RUNX1, NOD2, PPP1CA, ANKFY1, SEMA3B, PPP1R3G, WASH2P, OMP, MYOM2, ADAMTS7, TRIM8,
LTBP4, CCDC33, LY86, RXRA, ATRIP, ANAPC2, LIMK1, MIR135B, HERC6, DLEC1, PHF6, ATRAID, SCUBE1, DUSP7, ESPN, ABCA4, OVOL3, MYO7A, C1orf167, SET, NTPCR, DESI2, MIDN, ADGRL2, AVL9,
MAPKBP1, PRRG3, INTS1, SPHK1, LYRM9, CCDC93, SNCG, FSD1, CAPN3, MIR302B, NTRK1, RNF217, AARD, HOXA6, KHDRBS3, NBEAL2, PYCR1, MGAT3, AGPAT1, CASTOR1, RNF43, EWSR1, CENPB, AP1G2, PNMA6A,
MGRN1, OLFM1, UHRF1, HID1, KAZALD1, B3GNT5, TMC8, GPT2, LRFN1, LRCH1, KCNQ4, CCND1, CFAP97D1, BORCS8, NAGS, PSAP, MIR4673, ARID3A, DZIP1L, HAND1, CCL3, TTLL1, BAHD1, UBALD1, PLP2,
SPECC1, ALDH3A1, MIR4746, LETMD1, PNMT, TRIO, FOXA3, PPP1R37, PAOX, ASPDH, ARL8B, OBSCN, ZFP42, MGAT5B, TMEM239, KMT5C, ARMC5, PTP4A3, FAM99B, TDRD10, EIF4E1B, MED27, CRISPLD2, HIVEP3, FN3K,
SF3B2, CSPG4, FBL, TSPAN32, SHISA8, COCH, INMT-MINDY4, TCIRG1, GIPC3, SH3GLB2, HNRNPUL2-BSCL2, KCNS2, TBC1D14, ISG15, DISP3, SNORA11D, LINC00523, PGRMC1, SYT7, PDHA1, MXI1, YJEFN3, DDX56, DLGAP4, MIR150,
SLC47A1, DUSP23, HOXA7, SAXO5, ATP6V1B1, IL11RA, SLC25A22, TRAPPC6A, TRIM32, NECTIN3, P4HTM, CAMK2G, FGF6, NRXN2, TSHZ2, PPM1L, GSN, HOMER3, MUC5B, ID4, MED16, WNT5B, HBG2, NFKB2, LMF1,
TELO2, CD81, CD82, SYNGR1, AGO3, UCK1, MSL1, NKPD1, NPY, MIR199A1, TNFRSF13C, SRRM2-AS1, GNA15, ABCC8, DNAJB2, CACNA1C-AS1, PTPRA, TMEM150A, NEO1, ABCA2, ZAR1, SNED1, CACNA2D4, KCNK13, AIMP2,
SLC2A10, CLCNKA, DDC, ACE, TBC1D10C, CBR3, PLCB3, RUFY4, TOP1, INSRR, ATP6V0A1, LOC729683, CNOT6, ABTB1, ATP1B2, NR4A1, MLLT1, SPOCK2, TMEM119, MIR140, MXD1, KCNAB2, FBP2, SUB1, NCAM1,
DLG4, ITPR1, PGPEP1L, HOXB4, PCSK6, CLTCL1, CNKSR1, ENKD1, SHANK2, CERCAM, CRISPLD1, TPCN2, AARS2, PLEKHG5, SLITRK5, ADPGK-AS1, ARHGAP39, TSPAN18, GAREM2, ADGRF5, SPATC1L, PABPC1L2B, CPEB2, VWA2, LRP4,
SPINDOC, TMC6, SARS2, SLC66A1, CASP16P, ESPNL, DOK2, NCKIPSD, KLHL24, FAM53B, PLEKHG6, NOP14-AS1, ESR2, DNAJC1, DCXR, PDPK1, RIPOR1, AKAP1, MIR3196, MIR4725, PTRH1, FCAMR, DENND2A, TUB, XAB2,
TWIST2, RNF208, TSPAN4, MIR3186, ACTN2, TEAD2, TLK2, TNFRSF14, SCGB1A1, ITM2C, REM1, RBPMS, NR6A1, MARK4, TMEM45B, FHOD3, SRGAP3, MRPL23-AS1, CCDC106, RPH3A, FMNL1, FZD2, HES1, LYRM1, CYP26A1,
LAS1L, PPP1R13B-DT, RNF157-AS1, MC5R, PALM2AKAP2, MIR199B, IGF2-AS, DNPEP, ADAM8, GNG13, CDC25B, TRPM4, RANBP3, TBKBP1, MIR4323, NTF3, CTSK, SKI, ACTL8, SMAD6, COL6A1, RAI1, PTH1R, NPFFR2, CD68,
TNNT2, BIK, ABTB3, TBATA, DLX6-AS1, RILP, GATA4, KDM4B, ARL6IP4, CYFIP1, BICDL2, LOC149950, ADK, TNS2, NUDT14, ERCC2, MAFK, GRAMD1B, PLEKHM1, BMERB1, PPAN-P2RY11, GRM4, ARHGEF16, WAC, CA9,
UHRF2, SUV39H1, RCOR1, CALML3, CCL15, CBLL1, FAM216A, XPC, PLPPR2, MTCL2, MIR1193, LRRN4, GPHA2, CLK4, MIB2, CROCC, TAB1, LSP1, MIR3138, ASCL3, EML1, CRHR2, CARMIL2, RNF123, EIF1B,
HLA-DQB1, MID2, LBX1, FARP1, MIR1286, FGF4, GOLT1A, HIF3A, NALCN, EPHA2, ECM1, IZUMO4, RGS19, RUSF1, SPMAP2L, SYT8, GPR153, STAT5A, PRODH, MRPL40, C4B_2, RASSF1, KLC3, RARA, UBE2A,
COL18A1, SPSB3, TMUB2, APRG1, MAGEB6, UQCRH, BSCL2, RNF182, PKP3, UBR7, AP5S1, CARINH, LAMTOR2, PCNX1, TRAPPC10, SP7, RBMS1, DDX11L11, KRTAP10-5, ZBTB32, ZNF618, C12orf76, SLC37A2, PLK5, SDC1,
TMEM150B, GNG10, KLHL22, POMGNT1, SLC16A10, PHLDA3, GPR39, FSTL3, MAP4K2, CACNG8, FERMT3, CNIH2, ANK1, MNMIP1, DHRS12, TMEM51, NKIRAS2, BRF1, MUC4, ARHGAP27, HMGN2, AP2M1, DDX41, CBX6, SLC31A2,
TSNARE1, ATG4D, SLC6A19, PRSS1, PPAN, CABP7, RHOBTB3, CPT1C, OSBPL7, CACNA1F, ANO4, OPLAH, RYR1, SPOCD1, CCDC78, ATCAY, MAMDC4, LRP4-AS1, CYBC1, ATP2B1-AS1, TLE3, TBCD, PRKCG, MAGIX, FTL,
MIR345, MIR183, WNT3A, ADGRL3, RGS11, RAB1B, CTNS, MEDAG, TCTN2, ART5, SIRT5, SPEG, MTSS2, RWDD3, OTX1, GRHL3, GJB4, HDAC11, LAMA5, ZDHHC23, EPB41L1, FBXW5, VLDLR, ADPRM, NRN1,
SREBF2, COMT, GFUS, ZDHHC8, FER1L5, SHANK3, EXD2, NKAIN4, HTATIP2, KAZN, UST, MRM2, SLC17A9, U2AF2, NHSL3, SLC13A4, SDF4, VAX2, DMRT1, LENG1, ASIC3, SLC34A3, SEPTIN9, PTMS, CEBPB,
NR1H2, URB2, PLXNB1, INTS11, PPP2R5D, TP73, AFF1, MYO15A, RAC3, SOX8, CTBP1, MIR2355, MYO1C, CCL23, DNM1, GALE, MIR642A, MCF2L, BMP8A, HES3, MIR206, ZBTB38, MGC20647, GJD2, FATE1,
CTNNBIP1, RABEP2, IQGAP3, CAMK2A, SLC38A3, RASSF8, DLX4, MST1R, MIR4656, GDPD5, CRLF1, TBX19, CIMAP1C, MIR382, SERTAD2, SRRT, KIRREL1, TSC22D4, WNT11, GOLT1B
